Organism: Rattus norvegicus
Source: Rat Genome Database disease ontology annotations
Evidence codes: ISO sequence orthology

Genes annotated directly (1):
- Atp2b2 (ATPase plasma membrane Ca2+ transporting 2): ISO from OMIM; ISO from ClinVar PMID:25741868

Disease: autosomal dominant nonsyndromic deafness 82
An autosomal dominant nonsyndromic deafness characterized by onset of rapidly progressive bilateral sensorineural hearing loss usually early in the first decade that has material basis in heterozygous mutation in the ATP2B2 gene on chromosome 3p25.1.
Identifier: DOID:0070603
Synonyms: ATP2B2-RELATED PROGRESSIVE HEARING IMPAIRMENT; autosomal dominant deafness 82; DFNA82; HEARING LOSS, AUTOSOMAL DOMINANT 82
Parent terms: is a autosomal dominant nonsyndromic deafness
